# ZNF709 (zinc finger protein 709)

Organism: Homo sapiens
Source: ChEA3, Enrichr query co-occurrence library
Content: the 300 genes that most often appear with the factor in gene lists submitted for enrichment analysis

Co-occurring genes (299):
EGR1, NCOA3, ZNF443, HOOK2, ZNF253, CADPS2, ZNF91, ZNF117, PCDHGA5, ZNF441, ZNF429, HHAT, ZNF681, ZNF43, PXDN, ZNF85, ZNF763, ZNF493, ZNF136, CELSR1, ZNF440, ZNF439, CHD6, ZNF93, MELTF,
ZFP14, AURKB, ZNF606, FZD9, DDR2, ZNF14, ZNF610, COLEC11, ZNF573, ZNF331, ZNF528, FANCA, PKN1, NEURL1, ZFP30, KLHL24, ZNF737, ZNF844, LRIG1, EFNA2, NFIA, DLEC1, ZNF678, ZNF675, LCOR,
ZNF791, ZNF254, ZNF627, ZEB1, ZNF430, ZNF506, KLF12, PDPK1, ZNF420, ZNF700, ZNF566, ZNF626, ZNF529, ZNF564, PIGU, CAMTA1, NFIB, CXCL10, SMIM29, ZNF329, ZNF100, CTDSP2, PBX1, AUTS2, BHLHE40,
ZNF260, FGFR1, ZFP90, ZNF107, ZNF772, PCDHB16, ZNF714, ZNF571, SERPINB8, ZNF292, SATB1, ITM2C, ZNF44, ZNF345, SLC44A2, SETBP1, ZNF823, PTP4A3, HECA, NFIX, DDIT4, ZNF568, THBS1, ZFHX3, TRAF3,
RORA, GNPDA1, ZNF625, ZNF680, ZNF486, LDLR, DPYSL2, ZNF84, RHOB, ZNF708, ZNF83, CYP21A2, IGF1R, ZFP28, ZNF184, CREBRF, TINAGL1, NAV2, ZNF141, ZNF431, NR4A1, PTPRS, TNRC6B, ZNF776, ZNF567,
MYEF2, TNFAIP3, PIK3R1, ZNF433, JARID2, PGAP1, XK, PTCH1, FGD4, ST3GAL6, ZNF551, ARHGAP42, ZNF442, BTG2, ZC3H6, IGF2BP3, CPAMD8, POLR1G, ZNF235, ADCY9, ZNF608, ZNF682, NR4A2, ANK3, ZNF578,
FMN1, TXNIP, HOOK3, ARID5B, MCC, ZNF555, ZNF347, SEMA5A, DST, EPHA4, PRKCSH, UTRN, LGALS12, PHACTR1, ZNF546, ZNF607, ZNF248, ZNF527, TNS1, KCNMB3, TNXB, ZNF594, ZNF320, PLPPR3, AGAP1,
MEIS1, ALDH5A1, BRWD1, TP53INP1, ZNF540, ZNF138, SLC43A2, CPA4, BACH2, NLRP6, SORL1, MSI2, OSER1, PDE4D, ZNF10, ZNF33B, ZNF665, ZNF92, ZNF491, ZNF780B, SHANK2, BCL11B, ZNF788P, ZNF470, ZNF273,
SYNE2, VSIG2, SMAD3, DNMT3A, SENP7, ZNF667, ZNF701, ZNF266, ATF3, HOOK1, ZFP3, EPB41L5, CXCR4, SESN1, YPEL2, FOS, SRCAP, ZNF738, ZNF563, CIRBP, AFF3, CACNA1A, PPP1R3B, MYO5C, NUAK1,
ESR1, BCL11A, ABR, KCNMA1, ZNF300, ZNF519, ZNF813, GADD45B, ST8SIA4, DENND1B, CFLAR, MECOM, PTBP2, MLF2, FOSB, CHD9, CRISPLD2, ANKRD11, POPDC1, TET1, DIP2C, PLK2, ZNF180, SKIDA1, ZNF615,
ZNF160, ZNF124, NRXN2, IKZF2, HNRNPU, ZEB2, LEPR, PDE4B, CREB5, FOXP1, TMTC1, B3GNT2, KLF6, ARRDC3, CBX7, ZBTB20, ABCB1, ZNF382, EPB41L4A, ZNF780A, ZNF595, BAZ2B, MYB, SOX4, SMARCA2,
OGA, ZNF226, ZNF570, ZNF611, GDF15, BCL7A, LCORL, CCND2, ZSCAN18, NR2F2, REPS2, TOGARAM1, PTPRG, GNG2, LMO7, GRAMD1C, ANKRD12, LMNB1, ZNF227, ZNF704, LIFR, TMT1A, KDM4B, ARHGAP27
